irritant dermatitis
Mus musculus, Alliance of Genome Resources disease annotations

A contact dermatitis that is characterized by a cutaneous inflammatory reaction to repeated contact with an irritant substance, friction, liquid, or adverse temperature that interacts with the skin and often has symptom erythema, edema, scaling, pain, pruritis, or burning sensation.

Identifier: DOID:2772
Synonyms: irritant contact dermatitis; irritant dermatitides; primary irritant dermatitides; primary irritant dermatitis
Parent terms: is a contact dermatitis
Evidence codes: IEA electronic annotation

Associated genes (1):
- Il4 (interleukin 4): marker via orthology, IEA based on Il4 (Rno)
